Organism: Mus musculus
Source: singleCellBase
Tissue: Lung

Markers, PMID 32473656 (9):
Cas9 EGFP Insm1 Myc Ncam1 Neurod1 Nkx2-1 Sox2 Uchl1

Cell type: Tumor cells, Lung
Papers: MYC Drives Temporal Evolution of Small Cell Lung Cancer Subtypes by Reprogramming Neuroendocrine Fate
